Organism: Mus musculus
Source: miEAA, GO Annotations indirect mature

microRNAs (33):
- mmu-let-7b-5p
- mmu-miR-1187
- mmu-miR-1198-5p
- mmu-miR-136-5p
- mmu-miR-149-5p
- mmu-miR-19b-3p
- mmu-miR-297a-5p
- mmu-miR-297b-5p
- mmu-miR-297c-5p
- mmu-miR-30e-5p
- mmu-miR-324-3p
- mmu-miR-329-3p
- mmu-miR-362-3p
- mmu-miR-425-5p
- mmu-miR-466a-5p
- mmu-miR-466d-5p
- mmu-miR-466e-5p
- mmu-miR-466f-3p
- mmu-miR-466h-5p
- mmu-miR-466i-3p
- mmu-miR-466i-5p
- mmu-miR-466j
- mmu-miR-466k
- mmu-miR-466l-5p
- mmu-miR-466m-3p
- mmu-miR-466m-5p
- mmu-miR-466o-3p
- mmu-miR-466p-5p
- mmu-miR-511-3p
- mmu-miR-541-5p
- mmu-miR-669m-5p
- mmu-miR-675-3p
- mmu-miR-9-5p

microRNA set: nitrogen compound transport (GO:0071705)
